inositol hexakisphosphate kinase activity
Canis lupus familiaris, Gene Ontology annotations

Catalysis of the reaction: ATP + 1D-myo-inositol hexakisphosphate = ADP + diphospho-1D-myo-inositol-pentakisphosphate. The isomeric configuration of diphospho-1D-myo-inositol-pentakisphosphate (PP-IP5) is unknown.

Identifier: GO:0000828
Synonyms: IP6 kinase
Parent terms: is a phosphotransferase activity, phosphate group as acceptor; is a inositol phosphate kinase activity
Child terms with annotated genes: inositol hexakisphosphate 6-kinase activity (1); inositol hexakisphosphate 5-kinase activity (1)
Aspect: molecular function
Evidence codes: IBA biological aspect of ancestor; IEA electronic annotation

Genes annotated directly (2):
- PPIP5K1 (diphosphoinositol pentakisphosphate kinase 1): enables, IEA
- PPIP5K2 (diphosphoinositol pentakisphosphate kinase 2): enables, IEA

Genes annotated directly: enables, IBA; IEA (6):
- IP6K1 (inositol hexakisphosphate kinase 1)
- IP6K2 (inositol hexakisphosphate kinase 2)
- IP6K3 (inositol hexakisphosphate kinase 3)
- ITPKA (inositol-trisphosphate 3-kinase A)
- ITPKB (inositol-trisphosphate 3-kinase B)
- ITPKC (inositol-trisphosphate 3-kinase C)
